Organism: Sus scrofa
Source: Gene Ontology annotations
Aspect: molecular function
Evidence codes: IBA biological aspect of ancestor; IEA electronic annotation

Genes annotated directly (4):
- BNIP3 (BCL2 interacting protein 3): enables, IEA
- RETREG1 (reticulophagy regulator 1): enables, IEA
- RETREG2 (reticulophagy regulator family member 2): enables, IBA; IEA
- RETREG3 (reticulophagy regulator family member 3): enables, IEA

GO term: endoplasmic reticulum-autophagosome adaptor activity
The binding activity of a molecule that brings together an ER membrane and an autophagosome membrane during reticulophagy.
Identifier: GO:0140506
Synonyms: autophagosome-endoplasmic reticulum anchor; autophagosome-ER anchor; ER- autophagosome anchor
Parent terms: is a autophagosome-membrane adaptor activity; is a endoplasmic reticulum-organelle membrane tether activity
